Organism: Homo sapiens
Source: Enrichr library DepMap CRISPR GeneDependency CellLines 2023
Set type: genes whose CRISPR knockout reduces the fitness of a cancer cell line
Resource: https://depmap.org/

Genes (324):
YAP1, VPS52, TRIM43, HARS2, FCHO2, DLD, MBTPS2, RFK, IMPDH2, VPS4B, TMEM61, PDS5A, MPRIP, VPS29, MTHFD1, DPM3, PRPF39, CXCL2, CYC1, LMNA, GFM1, SCNM1, RPP25L, TSLIG3B, STRIP1,
PC, ARMC10, LIAS, EARS2, CIRSR, USP1, USP18, PTMS, IDH3A, ZC3H13, ARHGEF7, GNB1, HNRNPA1L2, GATAD2A, PEX1, KCNC4, NFRKB, MYBPHL, RARS2, TRIP13, CDC42SE1, TNFRSF8, ASNS, CCDC22, XPR1,
RNF40, WDR26, CA5A, DNAJA1, METTL17, EGFR, WASHC3, CARD10, VPS35L, ITGB5, NUP35, GCN1, PGM5, UGCG, MT2A, FOSL1, UBL4B, SAP130, HEXIM1, DHODH, MRGPRX3, GART, KCNA10, KDM8, PARS2,
ALG8, ABCA4, VGLL3, PDS5B, SLC3A2, HECTD1, ZNF658, MMGT1, HNRNPA2B1, RBM12, CHST8, NCKAP1, RASA4, ROPN1, RAB6A, ZNF236, STAG2, STARD7, GLRX5, POGZ, FAM50A, RPRD1B, CNN2, CYB5B, SPATA31A7,
RPRD2, ISYNA1, RANBP1, ARF1, METTL1, CTAGE9, AQP10, DOLK, TNPO1, KPNA4, PDCL3, SOS1, ABRAXAS1, CR1L, ALG6, KMT2D, EMC1, PDCD5, ENSA, COG2, GET1, GPI, SMURF2, CBLL1, DLST,
DDN, PLEKHM1, PFDN4, MAP1LC3B, RTRAF, INHBE, SLC25A5, LARP1, H2AC8, OR1E2, BOLA3, GNB2, CKS2, SPTSSA, ADAT2, MED7, NAMPT, KIAA1143, POLE3, NR2C2AP, EMC2, COX5B, OST4, NISCH, VPS54,
RNF31, BET1, FANCM, EFR3A, MAEA, IKBKG, GTSE1, ZNF322, PTBP1, METTL15, E2F3, FBLN7, C19orf25, USE1, LARS2, RPIA, DNLZ, PIGH, SLC25A38, XYLT2, PFAS, ZNF91, CPAMD8, BARD1, ALDH18A1,
OR4C46, DSCC1, ADSS2, TADA2A, ZNF638, SUZ12, CHTF8, GOLGA6D, CHUK, CACNB3, WWTR1, UBE2H, ARPC2, PABIR1, NME2, GET4, UMPS, ENO1, HIKESHI, TMX1, SDHB, RHOA, PPIH, PDCL, NSMCE1,
CAD, FPGS, CERS2, LLPH, BRAT1, WDR48, SAMD4B, PRDM10, CRK, DPY30, AGAP2, CHD8, SREBF2, KIFBP, CHTOP, ARMC5, ANAPC13, CUL2, RBSN, SBK1, RAB10, PSRC1, NUP58, UBE2V1, EIF5AL1,
JUN, RELA, E2F1, BIRC6, BTAF1, WAC, TBL1XR1, MYBL2, C12orf56, UBE3D, MAP3K7, CREBBP, TKT, MEAF6, OR7G2, H1-2, DPM2, RMND5A, EMC4, ITPK1, UAP1, NDUFA13, MINDY2, SLC38A2, CCDC51,
ANKH, COXFA4, WAPL, NFE2L3, KCNJ9, FBXO11, PPP2R2A, PLCB3, WASHC5, IPPK, SUGP2, NCOA4, EMC6, HK2, CEBPD, COX11, EXTL2, LARP4, TACC3, HJV, TPRKB, ISCA1, ATP6V0E1, DPY19L2, LIPT1,
NUTM2A, NACA2, AKR1B15, FAM25A, SINHCAF, GPATCH1, DPM1, UBA6, LEMD3, CIART, GTF3C6, HAO2, VTI1B, KLF7, COG7, BRD7, UTP14A, SNAP29, ANXA8L1, KCND3, ARMC6, UBE2S, AQP7, RAB5C, COX6C,
DNAJC13, KIF22, CAMLG, KAT7, YEATS2, ATIC, SLC25A19, HEMK2, H2AC7, CASC3, CCNC, VPS4A, TFAP2A, MRPL16, UNC50, SIGLEC11, NUDT17, COA5, PKN2, RFC1, VPS26A, VMA21, CTDNEP1, ASCC3

Gene set: 647-V
